Disease: Gastrointestinal Stromal Tumors
Species: Homo sapiens
Database: DisGeNET, curated associations
UMLS: C0238198
Class: Neoplastic Process

Associated genes (50):
- KIT (KIT proto-oncogene, receptor tyrosine kinase): score 1.00; CGI, CLINGEN, CTD, GENOMICS_ENGLAND, ORPHANET, UNIPROT; 19 papers
- PDGFRA (platelet derived growth factor receptor alpha): score 0.80; CGI, CLINGEN, CTD, GENOMICS_ENGLAND, ORPHANET, UNIPROT; 10 papers
- SDHB (succinate dehydrogenase complex iron sulfur subunit B): score 0.80; CTD, GENOMICS_ENGLAND, ORPHANET; 4 papers
- SDHC (succinate dehydrogenase complex subunit C): score 0.80; CTD, GENOMICS_ENGLAND, ORPHANET; 1 papers
- SDHA (succinate dehydrogenase complex flavoprotein subunit A): score 0.70; GENOMICS_ENGLAND, ORPHANET; 4 papers
- BRAF (B-Raf proto-oncogene, serine/threonine kinase): score 0.50; CGI; 0 papers
- KRAS (KRas proto-oncogene, GTPase): score 0.48; CGI; 0 papers
- DMD (dystrophin): score 0.33; CTD; 1 papers
- GLI1 (GLI family zinc finger 1): score 0.32; CTD; 1 papers
- FOXF1 (forkhead box F1): score 0.31; CTD; 1 papers
- GLI3 (GLI family zinc finger 3): score 0.31; CTD; 1 papers
- RHOA (ras homolog family member A): score 0.30; CGI; 0 papers
- CD3E (CD3 epsilon subunit of T-cell receptor complex): score 0.30; CTD; 1 papers
- CTNNA1 (catenin alpha 1): score 0.30; CTD; 1 papers
- GLI2 (GLI family zinc finger 2): score 0.30; CTD; 1 papers
- NDST1 (N-deacetylase and N-sulfotransferase 1): score 0.30; CTD; 1 papers
- IHH (Indian hedgehog signaling molecule): score 0.30; CTD; 1 papers
- NPC1 (NPC intracellular cholesterol transporter 1): score 0.30; CTD; 1 papers
- PTCH1 (patched 1): score 0.30; CTD; 1 papers
- RB1 (RB transcriptional corepressor 1): score 0.30; CTD; 1 papers
- RPL24 (ribosomal protein L24): score 0.30; CTD; 1 papers
- SMO (smoothened, frizzled class receptor): score 0.30; CTD; 1 papers
- TGFBR2 (transforming growth factor beta receptor 2): score 0.30; CTD; 1 papers
- TULP3 (TUB like protein 3): score 0.30; CTD; 1 papers
- IFT88 (intraflagellar transport 88): score 0.30; CTD; 1 papers
- DYRK2 (dual specificity tyrosine phosphorylation regulated kinase 2): score 0.30; CTD; 1 papers
- PTCH2 (patched 2): score 0.30; CTD; 1 papers
- KIF3A (kinesin family member 3A): score 0.30; CTD; 1 papers
- C2CD3 (C2 domain containing 3 centriole elongation regulator): score 0.30; CTD; 1 papers
- IFT172 (intraflagellar transport 172): score 0.30; CTD; 1 papers
- ELP4 (elongator acetyltransferase complex subunit 4): score 0.30; CTD; 1 papers
- B9D1 (B9 domain containing 1): score 0.30; CTD; 1 papers
- ZBTB11 (zinc finger and BTB domain containing 11): score 0.30; CTD; 1 papers
- STK36 (serine/threonine kinase 36): score 0.30; CTD; 1 papers
- SALL3 (spalt like transcription factor 3): score 0.30; CTD; 1 papers
- HIPK2 (homeodomain interacting protein kinase 2): score 0.30; CTD; 1 papers
- NME7 (NME/NM23 family member 7): score 0.30; CTD; 1 papers
- CDON (cell adhesion associated, oncogene regulated): score 0.30; CTD; 1 papers
- IFT52 (intraflagellar transport 52): score 0.30; CTD; 1 papers
- SUFU (SUFU negative regulator of hedgehog signaling): score 0.30; CTD; 1 papers
- RAB23 (RAB23, member RAS oncogene family): score 0.30; CTD; 1 papers
- HHAT (hedgehog acyltransferase): score 0.30; CTD; 1 papers
- CC2D2A (coiled-coil and C2 domain containing 2A): score 0.30; CTD; 1 papers
- HHIP (hedgehog interacting protein): score 0.30; CTD; 1 papers
- TMEM231 (transmembrane protein 231): score 0.30; CTD; 1 papers
- GLIS2 (GLIS family zinc finger 2): score 0.30; CTD; 1 papers
- DISP1 (dispatched RND transporter family member 1): score 0.30; CTD; 1 papers
- BOC (BOC cell adhesion associated, oncogene regulated): score 0.30; CTD; 1 papers
- TMEM17 (transmembrane protein 17): score 0.30; CTD; 1 papers
- HIPK1 (homeodomain interacting protein kinase 1): score 0.30; CTD; 1 papers
